Organism: Aspergillus nidulans FGSC A4
Source: Gene Ontology annotations
Aspect: molecular function
Evidence codes: IBA biological aspect of ancestor

Genes annotated directly (1):
- ANIA_05119: enables, IBA

GO term: tRNA (5-carboxymethyluridine(34)-5-O)-methyltransferase activity
Catalysis of the reaction: 5-(carboxymethyl)uridine34 in tRNA + S-adenosyl-L-methionine = 5-(2-methoxy-2-oxoethyl)uridine34 in tRNA + S-adenosyl-L-homocysteine. The methylation occurs on the modified base.
Identifier: GO:0106335
Parent terms: is a tRNA (uridine) methyltransferase activity
